Organism: Drosophila melanogaster
Source: Alliance of Genome Resources curated wild-type expression

Genes expressed here (1):
- ple (pale): (third instar larval stage, immunohistochemistry) PMID:26877086

Further genes annotated to more specific terms (3):
amn, DAT, Vmat

Structure: larval dopaminergic pPAM neuron
Dopaminergic neuron whose cell body is located in the anteriomedial region of the larval brain (Rohwedder et al., 2016). The primary neurite extends posteriorly to an area medial to the base of the vertical lobe of the mushroom body (Rohwedder et al., 2016). It then branches: one branch extends dorsally to form postsynaptic terminals in the dorsal protocerebrum, medial to the vertical lobe of the mushroom body; the other branch runs basomedially to form, mostly presynaptic terminals, in a specific domain of the medial lobe of the mushroom body (Rohwedder et al., 2016). A single projection crosses the midline to innervate the same domain in the contralateral medial lobe of the mushroom body (Rohwedder et al., 2016). There are 4 neurons in this cluster, belonging to different subtypes (Rohwedder et al., 2016; Truman et al., 2023). These neurons develop from a DALcm neuroblast and die early during the pupal stage (Saumweber et al., 2018; Truman et al., 2023).
Identifier: FBbt:00111633
Synonyms: larval DAN of pPAM cluster; larval PAM neuron; primary-lineage protocerebral anterior medial cluster neuron
Parent terms: is a supraesophageal ganglion neuron; is a anterior ectoderm derivative; is a larval mushroom body modulatory input neuron; is a mushroom body dopaminergic neuron; is a larval dopaminergic neuron
Child terms with annotated genes: larval mushroom body dopaminergic neuron h1 (2); larval mushroom body dopaminergic neuron k1 (3); larval mushroom body dopaminergic neuron i1 (2); larval mushroom body dopaminergic neuron j1 (2)
